Curated gene-disease associations, DisGeNET
Organism: Homo sapiens

DIARRHEA 5, WITH TUFTING ENTEROPATHY, CONGENITAL: EPCAM
DIARRHEA 6: GUCY2C
DIARRHEA 7, PROTEIN-LOSING ENTEROPATHY TYPE: DGAT1, PLVAP
DICER1 syndrome: DICER1
DNA Ligase I Deficiency: LIG1
DNA Repair-Deficiency: WRN, PNKP
DNA Repair-Deficiency Disorders: WRN, PNKP
DOSAGE-SENSITIVE SEX REVERSAL: NR0B1
DOWLING-DEGOS DISEASE 2: POFUT1
DOWLING-DEGOS DISEASE 4: POGLUT1
DOYNE HONEYCOMB RETINAL DYSTROPHY: EFEMP1, CFH, CFI
DRUG METABOLISM, ALTERED, CYP2C8-RELATED: CYP2C8
DUANE RETRACTION SYNDROME 3 WITH OR WITHOUT DEAFNESS: MAFB
DYSCHROMATOSIS UNIVERSALIS HEREDITARIA 3: ABCB6
DYSKERATOSIS CONGENITA, AUTOSOMAL DOMINANT: TERC, TERT, TINF2
DYSKERATOSIS CONGENITA, AUTOSOMAL DOMINANT 1: TERC
DYSKERATOSIS CONGENITA, AUTOSOMAL DOMINANT 2: TERT
DYSKERATOSIS CONGENITA, AUTOSOMAL DOMINANT 4: RTEL1
DYSKERATOSIS CONGENITA, AUTOSOMAL DOMINANT 6: ACD
DYSKERATOSIS CONGENITA, AUTOSOMAL DOMINANT, 3: TINF2
DYSKERATOSIS CONGENITA, AUTOSOMAL RECESSIVE 1: NOP10
DYSKERATOSIS CONGENITA, AUTOSOMAL RECESSIVE 2: NHP2
DYSKERATOSIS CONGENITA, AUTOSOMAL RECESSIVE 5: RTEL1, RBM8A
DYSKERATOSIS CONGENITA, AUTOSOMAL RECESSIVE 6: PARN, DKC1
DYSKERATOSIS CONGENITA, AUTOSOMAL RECESSIVE, 3: WRAP53
DYSKERATOSIS CONGENITA, AUTOSOMAL RECESSIVE, 4: TERT
DYSKINESIA, LIMB AND OROFACIAL, INFANTILE-ONSET: PDE10A
DYSKINESIA, SEIZURES, AND INTELLECTUAL DEVELOPMENTAL DISORDER: DEAF1
DYSLEXIA, SUSCEPTIBILITY TO, 1: DNAAF4
DYSTONIA 1, TORSION, AUTOSOMAL DOMINANT: TOR1A
DYSTONIA 12: ATP1A3
DYSTONIA 13, TORSION: DYT13
DYSTONIA 16 (disorder): PRKRA
DYSTONIA 17, TORSION, AUTOSOMAL RECESSIVE (disorder): DYT17
DYSTONIA 18 (disorder): SLC2A1, PRRT2
DYSTONIA 2, TORSION, AUTOSOMAL RECESSIVE (disorder): HPCA
DYSTONIA 21: DYT21
DYSTONIA 23: CIZ1
DYSTONIA 24: ANO3
DYSTONIA 25: GNAL
